PMC3139189__F2
Homo sapiens, Harmonizome dataset PFOCR Pathway Figure Associations 2023

B1/Fak/Src integrin signaling, cell survival, and suppression of anoikis (Pathway Figure Optical Character Recognition, )

Study: PMC3139189
Link: https://pfocr.wikipathways.org/figures/PMC3139189__F2.html
Set type: pathway

Genes (8):
FYN BAD ILK GRB2 DAPK1 SRC BMF PDK1
